Gene set: Increased Noradrenaline Level MP:0012575
Species: Mus musculus
Database: Enrichr library MGI Mammalian Phenotype Level 4 2024
Set type: genes associated with a phenotype
Resource: http://www.informatics.jax.org/

Genes (14):
Alkal2, Maoa, Tafa1, Vgf, Sgce, Htr1a, Adipoq, Agrp, Cacna1a, Arhgef10, Agtr2, Pnmt, Rora, Kcnj6
